Squamous Cell Carcinoma, Maxillary Sinus
Homo sapiens, miEAA, HMDD precursor

microRNAs (2):
hsa-mir-375, hsa-mir-874
